Organism: Mus musculus
Source: Mouse Genome Informatics, Mammalian Phenotype annotations of single-gene genotypes

Genes whose perturbation gives this phenotype (67):
- Acer1 (alkaline ceramidase 1): Acer1<tm1a(EUCOMM)Wtsi>/Acer1<tm1a(EUCOMM)Wtsi> PMID:27126290
- Akt1 (Akt serine/threonine kinase 1): Akt1<tm1.1Mjl>/Akt1<+> PMID:31194862
- Ass1 (argininosuccinate synthetase 1): Ass1<fold>/Ass1<fold> PMID:20724589; Ass1<bar>/Ass1<bar> PMID:20724589; Ass1<bar>/Ass1<fold> PMID:20724589
- Cask (calcium/calmodulin dependent serine protein kinase): Cask<Tg(Bnlf1)1Wln>/Cask<Tg(Bnlf1)1Wln> PMID:8494785
- Cav1 (caveolin 1, caveolae protein): Cav1<tm1Mls>/Cav1<tm1Mls> PMID:12759258
- Cd109 (CD109 antigen): Cd109<tm1Mat>/Cd109<tm1Mat> PMID:22846721
- Chuk (conserved helix-loop-helix ubiquitous kinase): Chuk<tm1Mka>/Chuk<tm1Mka> PMID:10195896; Chuk<tm1Aki>/Chuk<tm1Aki> PMID:10195895
- Cst6 (cystatin E/M): Cst6<ichq>/Cst6<+> PMID:9212754
- Ctse (cathepsin E): Ctse<tm1Kjy>/Ctse<tm1Kjy> PMID:14769879
- Ctsl (cathepsin L): Ctsl<nkt>/Ctsl<nkt> PMID:10199917; Ctsl<tm1Cptr>/Ctsl<tm1Cptr> PMID:11023992; Ctsl<tm1Alpk>/Ctsl<tm1Alpk> PMID:15154914; 3 more
- Cyld (CYLD lysine 63 deubiquitinase): Cyld<tm1Ref>/Cyld<tm1Ref> PMID:16713561
- Dgat1 (diacylglycerol O-acyltransferase 1): Dgat1<tm1Far>/Dgat1<tm1Far> PMID:19028692
- Dkc1 (dyskeratosis congenita 1, dyskerin): Dkc1<tm1Ppp>/Y PMID:12522253
- Dsc1 (desmocollin 1): Dsc1<tm1Dga>/Dsc1<tm1Dga> PMID:11714727
- Dsg4 (desmoglein 4): Dsg4<lah>/Dsg4<lah> PMID:8752833
- Ercc3 (excision repair cross-complementing rodent repair deficiency, complementation group 3): Ercc3<tm2Jhjh>/Ercc3<tm2Jhjh> PMID:19114557
- Errfi1 (ERBB receptor feedback inhibitor 1): Errfi1<tm1Kln>/Errfi1<tm1Kln> PMID:16648858; Errfi1<tm1.1Jwj>/Errfi1<tm1.1Jwj> PMID:17987665
- Fbxo11 (F-box protein 11): Fbxo11<tm2a(EUCOMM)Wtsi>/Fbxo11<tm2a(EUCOMM)Wtsi> PMID:25827072
- Fgfr2 (fibroblast growth factor receptor 2): Fgfr2<tm3Ewj>/Fgfr2<+> PMID:22585574
- Foxp3 (forkhead box P3): Foxp3<sf>/Y PMID:2053595
- Gjb3 (gap junction protein, beta 3): Gjb3<tm2.1Kwi>/Gjb3<+> PMID:17446259
- Gk5 (glycerol kinase 5): Gk5<m1Btlr>/Gk5<m1Btlr> PMID:28607088
- Gpx8 (glutathione peroxidase 8 (putative)): Gpx8<tm1Lex>/Gpx8<tm1Lex>
- Grhl3 (grainyhead like transcription factor 3): Grhl3<tm1Bogi>/Grhl3<tm1Bogi> PMID:16949565; Grhl3<tm2.1(F2rl1)Cgh>/Grhl3<+> PMID:21245842
- Gsdma3 (gasdermin A3): Gsdma3<Ae>/Gsdma3<+> PMID:22155111
- Gtf2ird1 (general transcription factor II I repeat domain-containing 1): Gtf2ird1<tm1Hrd>/Gtf2ird1<tm1Hrd> PMID:22198572
- Hr (Hr, lysine demethylase and nuclear receptor corepressor): Hr<hr>/Hr<hr> PMID:21020475
- Itgb2 (integrin beta 2): Itgb2<tm1Bay>/Itgb2<tm1Bay> PMID:8700894; Itgb2<tm2Bay>/Itgb2<tm2Bay> PMID:9653089
- Jag2 (jagged 2): Jag2<sm>/Jag2<sm>
- Krt10 (keratin 10): Krt10<tm2Tmm>/Krt10<tm2Tmm> PMID:24751727
- Krt2 (keratin 2): Krt2<tm1a(KOMP)Wtsi>/Krt2<tm1a(KOMP)Wtsi> PMID:24751727
- Lamc2 (laminin, gamma 2): Lamc2<jeb>/Lamc2<jeb> PMID:20336083
- Lbr (lamin B receptor): Lbr<ic-J>/Lbr<ic-J> PMID:12490533
- Lmna (lamin A): Lmna<Dhe>/Lmna<Dhe> PMID:20376364
- Lrig1 (leucine-rich repeats and immunoglobulin-like domains 1): Lrig1<tm1Ita>/Lrig1<tm1Ita> PMID:12067728; Lrig1<tm1a(EUCOMM)Wtsi>/Lrig1<tm1a(EUCOMM)Wtsi> PMID:24652767
- Ly6a (lymphocyte antigen 6 family member A): Ly6a<tm2(RUNX1)Grau>/Ly6a<+> PMID:15477599
- Mapk9 (mitogen-activated protein kinase 9): Mapk9<tm1Flv>/Mapk9<tm1Flv> PMID:15375216
- Mpzl3 (myelin protein zero-like 3): Mpzl3<rc>/Mpzl3<rc> PMID:15482472; Mpzl3<tm1(KOMP)Mbp>/Mpzl3<tm1(KOMP)Mbp> PMID:24531688
- N4bp1 (NEDD4 binding protein 1): N4bp1<tm1.2Vmd>/N4bp1<tm1.2Vmd> PMID:32971525
- Nfkbiz (nuclear factor of kappa light polypeptide gene enhancer in B cells inhibitor, zeta): Nfkbiz<tm1Aki>/Nfkbiz<tm1Aki> PMID:18441309
- pf (pupoid fetus): pf/pf
- Pkp3 (plakophilin 3): Pkp3<tm1.1Fvr>/Pkp3<tm1.1Fvr> PMID:18079750
- Pla2g4e (phospholipase A2, group IVE): Pla2g4e<em1Murm>/Pla2g4e<em1Murm> PMID:35478358
- Plcl1 (phospholipase C-like 1): Plcl1<tm1.1Matk>/Plcl1<tm1.1Matk> PMID:24591640
- Pnpla1 (patatin-like phospholipase domain containing 1): Pnpla1<tm1Murm>/Pnpla1<tm1Murm> PMID:28248300
- Ppard (peroxisome proliferator activator receptor delta): Ppard<tm1Jps>/Ppard<tm1Jps> PMID:10866668
- Ppp1r13l (protein phosphatase 1, regulatory subunit 13 like): Ppp1r13l<tm1.1Xlu>/Ppp1r13l<tm1.1Xlu> PMID:21930934
- Ppp2r5a (protein phosphatase 2, regulatory subunit B', alpha): Ppp2r5a<Gt(IST13127C10)Tigm>/Ppp2r5a<Gt(IST13127C10)Tigm> PMID:29190822
- Prkca (protein kinase C, alpha): Prkca<tm1Cda>/Prkca<tm1Cda> PMID:16103087
- Prkch (protein kinase C, eta): Prkch<tm1Cda>/Prkch<tm1Cda> PMID:12750259
- Ptch2 (patched 2): Ptch2<tm1Hui>/Ptch2<tm1Hui> PMID:16914743; Ptch2<tm1Hui>/Ptch2<+> PMID:16914743
- Rabgef1 (RAB guanine nucleotide exchange factor (GEF) 1): Rabgef1<tm1Glli>/Rabgef1<tm1Glli> PMID:15235600
- Rag1 (recombination activating 1): Rag1<tm1Mom>/Rag1<tm1Mom> PMID:16880407
- Rassf9 (Ras association (RalGDS/AF-6) domain family (N-terminal) member 9): Rassf9<Tg(PDLIM7*)2Cml>/Rassf9<Tg(PDLIM7*)2Cml> PMID:21445300
- Rela (Rela proto-oncogene, NFKB subunit): Rela<tm2.1Gho>/Rela<tm2.1Gho> PMID:20713516
- Relb (Relb proto-oncogene, NFKB subunit): Relb<tm1Brv>/Relb<tm1Brv> PMID:10940923
- Ripk4 (receptor-interacting serine-threonine kinase 4): Ripk4<tm1Pmh>/Ripk4<tm1Pmh> PMID:12194825
- Sav1 (salvador family WW domain containing 1): Sav1<tm1Dlim>/Sav1<tm1Dlim> PMID:18369314
- Sdr9c7 (4short chain dehydrogenase/reductase family 9C, member 7): Sdr9c7<em1Maak>/Sdr9c7<em1Maak> PMID:31671075
- Sfn (stratifin): Sfn<Er>/Sfn<Er> PMID:16239341
- Sharpin (SHANK-associated RH domain interacting protein): Sharpin<cpdm>/Sharpin<cpdm> PMID:8362989
- Shh (sonic hedgehog signaling molecule): Shh<tm1Amc>/Shh<tm1Amc> PMID:9768360
- Sox21 (SRY (sex determining region Y)-box 21): Sox21<tm1.1Ysa>/Sox21<tm1.1Ysa> PMID:19470461
- Ttc7 (tetratricopeptide repeat domain 7): Ttc7<hea>/Ttc7<hea> PMID:15155459; Ttc7<fsn>/Ttc7<fsn>
- Wdr1 (WD repeat domain 1): Wdr1<rede>/Wdr1<rede> PMID:17515402
- Xpc (xeroderma pigmentosum, complementation group C): Xpc<tm1Ecf>/Xpc<tm1Ecf> PMID:17127714
- Zdhhc13 (zinc finger, DHHC domain containing 13): Zdhhc13<skc4>/Zdhhc13<skc4> PMID:20548961

Phenotype: epidermal hyperplasia
increase in the number of normal cells in normal arrangement in the epidermis, typically resulting in increased thickness
Identifier: MP:0001222
Synonyms: hyperplastic epidermal layer
Parent terms: is a abnormal epidermal layer morphology
